Organism: Macaca mulatta
Source: Gene Ontology annotations
Aspect: biological process
Evidence codes: IEA electronic annotation

Genes annotated directly: involved in, IEA (7):
ATP6AP2 BLOC1S6 DCT HPS3 MITF RAB38 TYR

GO term: eye pigmentation
Establishment of a pattern of pigment in the eye of an organism.
Identifier: GO:0048069
Parent terms: is a developmental pigmentation
